Organism: Homo sapiens
Source: Enrichr library Rare Diseases GeneRIF ARCHS4 Predictions
Set type: genes associated with a disease
Resource: https://www.ncbi.nlm.nih.gov/gene/about-generif

Genes (200):
ABCC1, ABL1, ACIN1, ADAMTS7, ADD1, ADGRA2, AFF4, AKT1, ANAPC2, ANKRD52, AP3D1, APP, ARFGAP1, ARHGAP35, ARHGEF17, ARHGEF40, ASXL1, ATN1, ATP2B4, ATP8B2, ATRN, ATXN2L, ATXN7L3, BAG6, BCAR1,
BCL9L, BTBD2, CABIN1, CCAR2, CDC42BPB, CHD3, CHPF, CHPF2, CIC, CKAP4, COL1A1, COL1A2, COL5A1, COL6A1, COL6A2, CSNK1G2, CTDSP2, CTIF, CUL7, DAB2IP, DAG1, DCHS1, DDX17, DIDO1, DVL3,
DYNC1H1, ECE1, EFEMP2, EMILIN1, EP400, ERF, ERGIC1, EXOC7, FAM168A, FAM168B, FBRS, FKBP10, FLNA, FSCN1, GALNT2, GANAB, GBF1, GCN1, GNB1, GPC1, GPR107, GTF3C1, H6PD, HCFC1, HDAC7,
HDLBP, HIRA, HNRNPUL1, HS6ST1, HTT, HUWE1, INPPL1, INTS1, IRS1, KDM5C, KHNYN, KHSRP, KIRREL1, KMT2B, LAMB2, LAMC1, LASP1, LENG8, LRP1, LSS, LTBP3, MAP4, MEGF8, MGRN1, MINK1,
MLLT1, MOGS, MPRIP, MRC2, MTCL2, MTSS2, MXRA8, MYH9, NCKAP5L, NCOR2, NDST1, NFATC4, NFE2L1, NID1, NOMO1, NOP9, NUMA1, OBSL1, PACS1, PBX2, PCNX3, PCOLCE, PDGFRB, PHF2, PHRF1,
PIP5K1C, PKD1P1, PLCG1, PLOD1, PLXNB2, POFUT2, POLR2A, POM121, POR, PPP1R9B, PRKACA, PRKCSH, PRPF8, PRR12, PRRC2A, PRRC2B, PTK7, PTMS, PTPN23, PTPRS, PXDN, RAI1, REXO1, RP11-958N24.1, RRBP1,
RUSF1, SBF1, SCAF1, SCARB1, SDF4, SEC16A, SEC61A1, SELENON, SERPINH1, SF1, SH3PXD2A, SIN3B, SKI, SLC12A4, SLC39A7, SNRNP70, SPTAN1, SPTBN1, SRCAP, SREBF2, SRRM2, STAR, STRN4, SUPT6H, SYDE1,
SYMPK, SYNGAP1, TAOK2, TBC1D2B, TBC1D9B, TIMP2, TLN1, TMEM184B, TMEM259, TNRC18, TRAM2, TRIM8, TRIO, TRRAP, TTYH3, U2AF2, UBA1, UBR4, UBTF, UPF1, VASN, ZC3H7B, ZMIZ1, ZNF865, ZSWIM8

Gene list: Blepharophimosis
